Organism: Homo sapiens
Source: Enrichr library BioPlex 2017
Set type: proteins that physically interact with the named protein or belong to its complex
Resource: http://bioplex.hms.harvard.edu/

Genes (17):
- B3GNT1
- CD79B (CD79b molecule)
- CDH5 (cadherin 5)
- CEACAM21 (CEA cell adhesion molecule 21)
- CGRRF1 (cell growth regulator with ring finger domain 1)
- CLMP (CXADR like cell adhesion molecule)
- DKKL1 (dickkopf like acrosomal protein 1)
- EVA1C (eva-1 homolog C)
- FAF2 (Fas associated factor family member 2)
- FGFR2 (fibroblast growth factor receptor 2)
- MAGEE1 (MAGE family member E1)
- MANSC1 (MANSC domain containing 1)
- MRAP2 (melanocortin 2 receptor accessory protein 2)
- TNFRSF1A (TNF receptor superfamily member 1A)
- VSIG1 (V-set and immunoglobulin domain containing 1)
- VSIG4 (V-set and immunoglobulin domain containing 4)
- XPR1 (xenotropic and polytropic retrovirus receptor 1)

Gene list: KIDINS220
